Multiple Myeloma
Homo sapiens, miEAA, HMDD precursor

microRNAs (78):
- hsa-mir-152
- hsa-mir-139
- hsa-mir-660
- hsa-mir-301a
- hsa-mir-21
- hsa-mir-16-2
- hsa-mir-20a
- hsa-mir-150
- hsa-mir-203a
- hsa-mir-181a-2
- hsa-mir-181a-1
- hsa-mir-182
- hsa-mir-9-1
- hsa-mir-19a
- hsa-mir-130b
- hsa-mir-194-2
- hsa-mir-342
- hsa-mir-631
- hsa-mir-1271
- hsa-mir-125a
- hsa-mir-30d
- hsa-mir-561
- hsa-mir-137
- hsa-mir-15a
- hsa-mir-33b
- hsa-mir-16-1
- hsa-mir-149
- hsa-mir-23a
- hsa-mir-29b-1
- hsa-mir-29a
- hsa-mir-101-1
- hsa-mir-19b-1
- hsa-mir-215
- hsa-mir-194-1
- hsa-mir-449a
- hsa-mir-28
- hsa-mir-106b
- hsa-mir-331
- hsa-let-7c
- hsa-mir-125b-2
- hsa-mir-135b
- hsa-mir-636
- hsa-mir-4449
- hsa-let-7a-5p
- hsa-mir-25
- hsa-mir-18a
- hsa-mir-424
- hsa-let-7e
- hsa-mir-610
- hsa-mir-92a-1
- hsa-mir-124-1
- hsa-mir-197
- hsa-mir-335
- hsa-mir-625
- hsa-mir-186
- hsa-mir-146a
- hsa-mir-451a
- hsa-mir-192
- hsa-mir-99a
- hsa-mir-155
- hsa-mir-125b-1
- hsa-mir-140
- hsa-mir-221
- hsa-mir-222
- hsa-mir-145
- hsa-mir-202
- hsa-mir-34a
- hsa-mir-24-1
- hsa-mir-29b-2
- hsa-mir-23b
- hsa-let-7b
- hsa-mir-9-3
- hsa-mir-17
- hsa-mir-223
- hsa-mir-30b
- hsa-mir-99b
- hsa-mir-148a
- hsa-mir-96
